ADULT syndrome
Mus musculus, Alliance of Genome Resources disease annotations

A syndrome that is characterized by light pigmentation with excessive freckling, sparse hair involving the scalp and axilla, lacrimal duct stenosis or atresia, onychodysplasia, hypodontia or early loss of permanent teeth, athelia or hypoplastic nipples, and breast hypoplasia, has material basis in heterozygous mutation in the TP63 gene on chromosome 3q28.

Identifier: DOID:0050601
Synonyms: acro-dermato-ungual-lacrimal-tooth syndrome; pigment anomaly ectrodactyly hypodontia; propping Zerres syndrome
Parent terms: is a tooth agenesis; is a autosomal dominant disease; is a pigmentation disease; is a lacrimal duct obstruction; is a ectodermal dysplasia; is a Malformed Nails; is a Congenital Limb Deformities
Evidence codes: IEA electronic annotation

Associated genes (1):
- Trp63 (transformation related protein 63): implicated via orthology, IEA based on TP63 (Hsa)
